# Dizziness

Organism: Homo sapiens
Source: DisGeNET, all sources
Class: Sign or Symptom

Score below 0.1, mostly text-mined (64):
- CYP2D6 (cytochrome P450 family 2 subfamily D member 6 (gene/pseudogene))
- ABCB1 (ATP binding cassette subfamily B member 1)
- ACHE (acetylcholinesterase (Yt blood group))
- ADCY5 (adenylate cyclase 5)
- APOE (apolipoprotein E)
- AVP (arginine vasopressin)
- CHRNA3 (cholinergic receptor nicotinic alpha 3 subunit)
- CHRNA4 (cholinergic receptor nicotinic alpha 4 subunit)
- CHRNA7 (cholinergic receptor nicotinic alpha 7 subunit)
- CHRNB2 (cholinergic receptor nicotinic beta 2 subunit)
- CHRNB3 (cholinergic receptor nicotinic beta 3 subunit)
- CHRNB4 (cholinergic receptor nicotinic beta 4 subunit)
- COMT (catechol-O-methyltransferase)
- CUX1 (cut like homeobox 1)
- CYP3A5 (cytochrome P450 family 3 subfamily A member 5)
- DPP4 (dipeptidyl peptidase 4)
- DSPP (dentin sialophosphoprotein)
- FES (FES proto-oncogene, tyrosine kinase)
- GCG (glucagon)
- GFAP (glial fibrillary acidic protein)
- GFER (growth factor, augmenter of liver regeneration)
- GJA1 (gap junction protein alpha 1)
- GLP1R (glucagon like peptide 1 receptor)
- GRM5 (glutamate metabotropic receptor 5)
- HINT1 (histidine triad nucleotide binding protein 1)
- IFNA1 (interferon alpha 1)
- IFNA13 (interferon alpha 13)
- IGF1 (insulin like growth factor 1)
- IL1B (interleukin 1 beta)
- KCNJ13 (potassium inwardly rectifying channel subfamily J member 13)
- MME (membrane metalloendopeptidase)
- NPPA (natriuretic peptide A)
- NT5E (5'-nucleotidase ecto)
- NTRK1 (neurotrophic receptor tyrosine kinase 1)
- OPRM1 (opioid receptor mu 1)
- PAEP (progestagen associated endometrial protein)
- PFN2 (profilin 2)
- RAP1A (RAP1A, member of RAS oncogene family)
- S100B (S100 calcium binding protein B)
- CCL2 (C-C motif chemokine ligand 2)
- SGSH (N-sulfoglucosamine sulfohydrolase)
- SHBG (sex hormone binding globulin)
- SRY (sex determining region Y)
- TPM3 (tropomyosin 3)
- PER2 (period circadian regulator 2)
- CHRNA6 (cholinergic receptor nicotinic alpha 6 subunit)
- SELENBP1 (selenium binding protein 1)
- SPAG9 (sperm associated antigen 9)
- ARHGEF2 (Rho/Rac guanine nucleotide exchange factor 2)
- LGI1 (leucine rich glioma inactivated 1)
- ASIC3 (acid sensing ion channel subunit 3)
- TES (testin LIM domain protein)
- RABGEF1 (RAB guanine nucleotide exchange factor 1)
- TERF2IP (TERF2 interacting protein)
- CCHCR1 (coiled-coil alpha-helical rod protein 1)
- SLC2A4RG (SLC2A4 regulator)
- SIL1 (SIL1 nucleotide exchange factor)
- EHMT1 (euchromatic histone lysine methyltransferase 1)
- PANK2 (pantothenate kinase 2)
- SPRTN (SprT-like N-terminal domain)
- LRRK2 (leucine rich repeat kinase 2)
- COPD (Pulmonary disease, chronic obstructive, severe early-onset)
- GRXCR1 (glutaredoxin and cysteine rich domain containing 1)
- ZGLP1 (zinc finger GATA like protein 1)

UMLS: C0012833
